Set: microtubule cytoskeleton organization involved in mitosis (GO:1902850)
Species: Saccharomyces cerevisiae
Database: YeastEnrichr library GO Biological Process 2018
Set type: genes annotated to a Gene Ontology biological process

Genes (22):
ASE1, BCP1, CIK1, CLB1, CNM67, DYN1, DYN2, FIN1, IPL1, JNM1, KIP3, MIF2, NUF2, PAC11, RRD1, RRD2, SLK19, SPC98, STU2, TEM1, TUB4, YBP2
